Organism: Homo sapiens
Source: Harmonizome dataset COMPARTMENTS Curated Protein Localization Evidence Scores
Set type: cellular component
Association: protein-cellular component associations by integrating evidence from manual literature curation
Measurement: association by literature curation

Genes (9):
- PEDS1-UBE2V1 (PEDS1-UBE2V1 readthrough)
- PEDS1 (plasmanylethanolamine desaturase 1)
- UBE2B (ubiquitin conjugating enzyme E2 B)
- UBE2N (ubiquitin conjugating enzyme E2 N)
- UBE2A (ubiquitin conjugating enzyme E2 A)
- RNF40 (ring finger protein 40)
- RNF20 (ring finger protein 20)
- UBE2V2 (ubiquitin conjugating enzyme E2 V2)
- STUB1 (STIP1 homology and U-box containing protein 1)

Gene list: ubiquitin conjugating enzyme complex
Any complex that possesses ubiquitin conjugating enzyme activity. (Gene Ontology, GO_0031371)
